protein kinase activity
Candidozyma auris, Gene Ontology annotations

Catalysis of the phosphorylation of an amino acid residue in a protein, usually according to the reaction: a protein + ATP = a phosphoprotein + ADP.

Identifier: GO:0004672
Parent terms: is a kinase activity; is a phosphotransferase activity, alcohol group as acceptor; is a catalytic activity, acting on a protein
Child terms with annotated genes: protein histidine kinase activity (4); protein serine/threonine kinase activity (36); protein serine/threonine/tyrosine kinase activity (1); protein tyrosine kinase activity (98); histidine phosphotransfer kinase activity (1); histone kinase activity (1); cyclin-dependent protein kinase activity (2); protein serine kinase activity (1)
Aspect: molecular function
Evidence codes: IEA electronic annotation

Genes annotated directly: enables, IEA (188):
B9J08_004116, B9J08_002896, B9J08_003356, B9J08_005003, CJI97_005060, CJI97_000551, CJI97_003677, CJI97_003499, B9J08_004639, B9J08_002497, CJI97_000509, CJI97_003430, CJI97_002572, B9J08_002993, B9J08_005013, B9J08_002792, B9J08_000291, CJI97_002030, B9J08_001619, CJI97_004800, B9J08_004977, B9J08_000729, CJI97_003018, B9J08_003376, B9J08_004028,
CJI97_005158, CJI97_001691, CJI97_001548, CJI97_002970, CJI97_003431, CJI97_003806, RAD53, B9J08_000028, B9J08_003792, CJI97_000458, CJI97_002734, CJI97_000432, TPK1, CJI97_004403, CJI97_001003, CJI97_003800, CJI97_000554, CJI97_005331, B9J08_004406, B9J08_003732, B9J08_000552, B9J08_002445, B9J08_002634, CJI97_002952, CJI97_005640,
CJI97_000286, CJI97_000598, B9J08_004923, CJI97_005096, B9J08_002940, B9J08_000753, B9J08_002053, CJI97_000340, CJI97_004101, B9J08_002544, CJI97_000754, B9J08_000822, B9J08_000524, HRR25, CJI97_003995, B9J08_001726, CJI97_005479, B9J08_001911, CJI97_003810, B9J08_000881, CJI97_003994, CJI97_004813, CJI97_003064, B9J08_004340, CJI97_002843,
B9J08_004652, CJI97_002964, B9J08_000508, CJI97_003809, CJI97_004399, B9J08_003735, B9J08_005567, B9J08_003736, CJI97_002687, CJI97_001989, B9J08_000285, CJI97_000173, CJI97_004930, CJI97_003895, CJI97_003048, B9J08_005396, CJI97_002089, CJI97_005516, CJI97_001200, CJI97_005464, CJI97_003996, B9J08_005280, B9J08_000432, CJI97_002905, CJI97_003013,
CJI97_005364, MKC1, CJI97_005007, B9J08_003441, CJI97_004667, B9J08_000340, B9J08_005330, B9J08_005216, CJI97_000526, CJI97_002665, CJI97_003451, B9J08_000288, B9J08_005249, B9J08_001138, B9J08_004675, CJI97_000291, CJI97_004179, CJI97_001256, CJI97_000035, CJI97_003527, CJI97_001475, CJI97_003356, CJI97_005298, B9J08_004029, B9J08_003132,
CJI97_004205, B9J08_002611, CJI97_002485, B9J08_001611, CJI97_005414, CJI97_005495, CJI97_004971, B9J08_005412, B9J08_000984, B9J08_003822, CJI97_005413, B9J08_003604, B9J08_000549, ELM1, CJI97_005641, B9J08_002829, B9J08_000735, CJI97_002636, CJI97_005617, B9J08_002060, B9J08_003726, CJI97_002999, CJI97_003864, CJI97_000292, CJI97_002387,
B9J08_005073, CJI97_002884, CJI97_001111, B9J08_003453, CJI97_002847, CJI97_003515, B9J08_001824, CJI97_005086, B9J08_003355, CJI97_000736, B9J08_005433, B9J08_000596, CJI97_005632, B9J08_004522, B9J08_000171, B9J08_001493, CJI97_003902, TPK2, CJI97_001699, B9J08_002487, B9J08_002496, CJI97_000899, CJI97_004777, B9J08_004142, B9J08_000689,
B9J08_004369, CJI97_003204, B9J08_000458, CJI97_002041, CJI97_002040, CJI97_000730, CJI97_000289, CJI97_000840, CJI97_002251, CJI97_004432, CJI97_002244, B9J08_005331, B9J08_001131

Further genes annotated to more specific terms (13):
B9J08_000103, B9J08_000248, B9J08_001348, B9J08_001959, B9J08_002150, B9J08_004227, CJI97_000108, CJI97_000249, CJI97_001531, CJI97_001631, CJI97_002144, CJI97_003186, MEC1
